Organism: Homo sapiens
Source: ChEA3 tissue library, breast
Content: genes co-expressed with the factor in samples of this tissue

Co-expressed genes (300):
RP11-812I20.2, RP11-290L1.4, POLR3KP1, AC019084.7, AC011742.3, OR9H1, RP1-228P16.1, TRA2A, UBXN7, RP11-950K24.2, OR7E33P, IFNA1, RBPMS2P1, RP11-802O23.4, FBXO42, AL358852.1, CTC-559E9.9, PITPNA, RP4-612C19.1, TIMM8BP1, SLC12A6, RP3-391O22.3, PLCXD2, RP11-79M21.3, PPM1M,
RP11-365F18.6, RP5-1061H20.3, AC012314.19, KCNK7, TNKS2, RP11-402G3.5, IL23R, ZNF878, ZNF143, RP11-51L5.5, AK4P4, IL15RA, NRBF2P5, RP11-326C3.16, NSUN3, FOXO3B, MFSD8, DDX43P2, DEF8, CTD-2552B11.3, RP4-800G7.3, AOAH, FAM89A, RPS3AP12, HMGN1P10,
CH17-60O17.7, FNDC7, RP11-346C16.4, ACRV1, KRT17P5, MGAT4EP, RP11-432B6.3, XKR6, RP4-633I8.3, STARD8, HELQ, CTD-2083E4.5, CTD-2022H16.3, TRIM60P16, RCL1, MTRF1LP1, RP11-1221G12.2, RP11-383F6.1, RP11-705C15.2, AC016831.3, EMC4, RP11-325E14.5, JAML, SAAL1, RP11-296L22.7,
LHX8, AGRP, UPF1, PHKG2, RP1-7G5.5, LOC102723475, B9D2, SPAAR, RP11-567O18.1, KDELR1, EPOP, DYDC1, AC109829.2, NRM, RPL30P5, CFAP54, SDHA, ENPP7P8, GNL3L, CRACDL, CFAP119, CDC42P5, RORA, SLC35B2, SLAMF9,
AC007881.4, AC016772.4, ARID5B, CACNG6, GNLY, ZNF550, ZNF85, PRORSD1P, AC079807.3, DDA1, AC067940.1, RP11-117N2.2, RP5-862P8.3, RPL30P15, GTPBP8, AMPD3, ABCG5, TRAV29DV5, AC007229.3, PLXDC1, RP11-201O14.1, FZD3, CYP2F1, TENT5C, TMPRSS12,
DBIL5P2, POU3F1, USPL1, AP000654.5, RPS6P16, CTD-2528L19.3, TRBV19, CTD-2666L21.2, TUBGCP4, HNRNPA3P8, PDRG1, OR13C9, RP11-317B17.3, PTPN4, RP11-77K12.7, HSPA1B, SDHAP3, CKBP1, DTHD1, GOSR1, RP11-362F19.2, CYSLTR1, TAF1L, RP11-506B6.7, HCG4P11,
EIF2A, RPL31P52, WI2-1896O14.1, RNF138P1, TP53BP1, TRAV8-6, IFNA2, DNAJB9, HNRNPCP4, CCNYL1, SPSB2, NDUFB4P11, TAS2R18P, SKIC2, FTLP6, CTD-2012J19.1, MT1M, DCAF5, RP11-597G23.1, RRAGD, DYNLT4, ZNF341, TBC1D26, CHIAP2, UBE2FP3,
ZNF468, ZNF28, FBXW11, CLSPN, RP11-578F21.6, TGM5, RP11-393B14.2, NLRP1, HINFP, DGCR8, NPC1, TIGAR, CTC-432M15.3, IGHV3-20, KRT42P, AC087499.5, RP3-426I6.2, RP11-120J4.1, XXBAC-BPG248L24.12, PPP1R3B, CD8A, RBM38, NBPF3, CBX4, AFG2B,
ZNF124, NBPF1, CTC-398G3.6, FAF1, CYP3A43, TMX4, DUXAP7, RP11-395C3.1, RP11-402J7.2, ADAM3A, DDX54, FTH1P1, RP4-725K1.1, TOB2, PABIR1, CTB-1I21.2, RAB42, RBPJP5, RPS28P7, WDR41, CCDC91, CCR6, RPL23AP64, SETD5, RIOX1,
ATP8B3, RHBDF2, PIGCP1, MAEL, RP4-612B18.1, EFCAB9, NDUFB4P1, RP11-95M15.2, KBTBD3, PPP4R3B, TBC1D17, TMEM87A, CH507-9B2.9, CCT6P4, PUSL1, EIF3LP2, GALM, ATG9A, HMGN2P20, PDE4C, SGMS1, GHDC, AL450992.6, RPS19P3, NFYC,
TSLIG1, RPL23AP6, RP11-7F17.1, RAB28P5, RP5-1041C10.3, ZRSR2, DUX4L29, CEP70, AC004967.7, RP11-43F13.1, CROCC, PLEKHG7, STX10, PFKM, FAM117A, UNC13C, LINC00933, RP4-575N6.2, PDCL3P7, AC004158.1, RP3-406A7.3, CLNK, TNFRSF9, NUS1P1, RP11-586D19.1,
THEMIS, RP11-159F24.2, RP11-298A10.1, CRIPTO, RP5-1187M17.10, RP11-430L17.1, KIAA1210, HSPBAP1, TPGS1, RP11-12J10.3, AC241585.1, ABHD6, RP11-536L3.4, RPS28, TCF7, SBNO2, RSKR, GGCX, AZU1, AC017081.1, AC017081.3, MVB12B, RP11-162A12.3, EGFL8, AC093162.5

Transcription factor: ZNF805 (zinc finger protein 805)
